Set: midgut development (GO:0007494)
Species: Drosophila melanogaster
Database: FlyEnrichr library GO Biological Process 2018
Set type: genes annotated to a Gene Ontology biological process

Genes (30):
abd-A, Abd-B, Antp, bap, byn, cnn, cv-c, dib, dve, emc, FoxK, GATAe, Gp93, Hakai, if, lab, LanB2, mew, mys, opa, sad, scb, Scr, shd, shn,
spo, srp, tsh, Ubx, vn
